# PD218946

Organism: Homo sapiens
Source: Probes & Drugs

Targets (6):
- HPGD (15-hydroxyprostaglandin dehydrogenase): biochemical pActivity 4.45
- KMT2A (lysine methyltransferase 2A): biochemical pActivity 4.85
- LMNA (lamin A/C): biochemical pActivity 4.5
- MCOLN3 (mucolipin TRP cation channel 3): cellular pActivity 5.55
- ALDH1A1 (aldehyde dehydrogenase 1 family member A1): biochemical pActivity 4.45
- AMPC: biochemical pActivity 6.2
